COR-L279
Homo sapiens, Harmonizome dataset Klijn et al., Nat. Biotechnol., 2015 Cell Line Gene Expression Profiles

disease: carcinoma, small cell (Cell Line Ontology, CLO_0002589)

Set type: cell line
Association: gene-cell line associations by differential expression of gene across cell lines
Measurement: gene expression by RNA-seq

High expression (1290):
FAM91A1, STXBP5L, LRP5L, CRYBG3, NKPD1, VPS50, RADX, BLMH, GAREM1, ZDHHC11B, FLJ22184, RUBCN, KHSRP, ABR, TENT4A, BTG3, CRYBB2P1, HECTD4, TLE2, ZDHHC11, TRIM9, LOC646903, ELAVL1, MATN1, MAP2,
ESYT1, DNAH2, DHX57, PFN2, RFX2, MATN1-AS1, ZNF385C, PRDM12, FUBP3, MARCHF6, MEX3D, RAPGEF5, SLC26A5, IRGQ, PTPRS, QSOX2, LRRC42, UNC13B, TNPO2, COCH, MEST, NEURL4, PIN1, GCDH, IFT122,
CACNA1C, TRIM54, PODXL2, BCR, LEPR, ZNF516, ZFR2, RASD1, HECTD3, LOC100506071, SIPA1L3, RAPGEF4, GUSBP1, GRIK5, GCH1, RTN2, MED16, PLEKHG4B, KDM6B, SLC25A53, GIPR, MED25, PLEKHH2, PCLO, RIOX2,
LOC284009, BRME1, TARS3, CCDC154, TBR1, BTBD2, OXCT1, ANK2, CEP126, ABTB1, SPPL2B, DISP1, TLCD3B, RETREG1, GADD45GIP1, CTXN1, FARSA, ENPP1, CPLX1, ATG4D, LOC646719, POLR2E, ASIC1, NAV1, TBC1D24,
KRI1, MED12L, IL12RB2, LOC100506124, ACLY, HMGN3, DROSHA, MBD3, GRIN2C, LPGAT1, ECE2, SGTA, BSX, CBFA2T2, CCDC150, DNMT1, RANBP3, GRIK1, FAM184B, CDKN2C, GNA11, EXTL3, USP45, MSI1, KCTD13,
REC8, GPSM1, SYCE2, TXNRD3, RPH3AL, PLPPR2, MAP2K7, RASL10B, MAPT, SMARCA4, CAPRIN2, TRIP13, YEATS2, CACTIN, FEM1A, EML5, GPR179, ZXDC, KIAA1614, CDK5R1, DOP1A, TERF2IP, TMEM198, THOP1, NPPA,
RXYLT1, SLC16A8, YPEL2, CC2D1A, CELF1, ODF2L, ATP2C1, CHD3, B3GAT2, NDRG4, TTC21B, TMEM51-AS1, BRSK2, DCHS1, HPCA, LOC100128288, SMPD5, LOC399491, ABHD10, CCDC14, TRIM72, ELAPOR1, FAXC, ATPSCKMT, RAI14,
SKP2, HECW2, CCDC88A, TLE6, BAZ2B, TECPR1, CCDC88C, ZGLP1, HMGN3-AS1, CHD7, PANX2, SF3A2, PRDX2, LOC643072, SNORD37, NIPBL, GRIP1, SIRT6, MPND, ATP6V0E2-AS1, MAPK8IP3, RCOR2, ZNF554, ARHGEF9, BRD9,
LANCL2, CDIPTOSP, LOC730101, MAP6D1, SPTBN4, LINC00667, EEIG2, PRRC2B, RAB3A, DZIP3, MAPRE3, PCED1A, SYT7, ICE1, CACTIN-AS1, TRIM45, PCNT, CHD6, MAST1, PRSS53, RYR3, ATP8B5P, PHIP, STK39, RPA2,
ASIC3, PTOV1-AS1, TTC5, OTULINL, TULP4, RNF126, SRPK3, PRR22, ABCA3, PNMA1, SLFNL1, EIF2B5, FAM222A, USP27X, MTURN, ILF3, MAPK8IP2, NSMF, VASH2, MED10, TTLL7, KALRN, MLLT1, NUP155, FGD4,
RGS16, MIR922, ZNF266, LUC7L, GNB3, HDAC2, PGAP1, ANKRD6, LOC100506548, LHX4, TEDC2, E4F1, SNHG28, SARM1, PGAM2, RAI1, DUSP16, EML6, FBXL16, PPM1L, GNG4, CEACAM19, PELI2, SRD5A1, DOC2A,
CARMIL3, CHN2, C1QTNF3, SSPOP, SLC25A29, ZNF358, RAPGEFL1, GDAP1, CHRNB2, CIRBP, ZDBF2, ZFHX2, ANKRD53, NPC1L1, RAB2B, ANAPC7, MEGF11, KLHDC10, MTMR7, FAM171B, FOXO6, STX1A, NHLH1, H1-10-AS1, GNPDA2,
TLE5, NPTXR, CDK8, CEP85L, DDC, DOT1L, NIPSNAP1, SSBP3, HAGH, UNC79, USP15, MIER2, IFT57, HNRNPM, CAMK2B, PPM1E, MAP2K2, CABP7, WDR35, GAS2L3, PDE3B, PEG10, FAM161A, VPS53, RAVER1,
OTULIN, PTPRU, TXNDC16, ZXDA, PPAN, CD320, FRAS1, AP3D1, CCT5, RALGAPA1, GPRASP3, MED27, LRRC8B, ATP1A3, ACAD9, MYH3, SRCIN1, IGFBP2, TIMELESS, DLL3, ATXN7L1, KMT5C, WDR70, KRABD2, TIMM44,
FHOD3, ABLIM2, EMILIN3, SERPINI1, DNAJC6, GTPBP3, YBX2, CRHR1, HES6, ZNF783, DLG2, REV3L, ANKS1A, RGS11, PAIP2B, EIF4A2, BMP8A, APOL4, NBPF1, DPYSL2, IQCN, TIMM29, SLC29A4, CSNK1E, GDI1,
SMARCC2, C1QL1, ADGRL1, ABAT, ANTKMT, TUBE1, LOC100507373, RABL6, ERI3, PPAN-P2RY11, TMEM259, UPF1, SRRM3, RPL37, CPT1B, ANKRD13B, STXBP1, RALGDS, MAPK12, SVIP, BRIX1, FASTKD3, HTATSF1, GSK3B, EPHA10,
MANEAL, CFAP44, FAM20A, PUM1, PTENP1, TIMM13, LTB4R2, LMBR1L, KLHL3, MUM1, ABCC5, ECSIT, PNPLA7, YPEL1, GRB10, ELAPOR2, CCNP, TMEM145, CSNK1G2, TTC3, ZNF326, SEC16B, ABCA5, MEIOC, ZNF764,
CELF3, IQCB1, CAMKK1, RAP1GAP, PAGR1, LOC100507437, KDM1B, SEPTIN3, FDX2, PRPH, C17orf100, MAP1B, PHF14, ADSS1, CRTC1, TOGARAM2, RSKR, ATP6V0E2, KIRREL2, ZNF557, MCOLN1, PKN1, KIAA1549, KLHL35, MAPK8IP1,
ATG9B, NDUFB7, HLTF, SLC35E4, AOC3, PDXP, TUBA1A, ICA1L, SLFNL1-AS1, SLIT1, OSBPL6, CHRNA3, NFIA, GNAO1, POU6F1, PLEKHJ1, CDC34, G2E3, RNASEH2A, ZNF653, SNAPC4, CEP72, CDK6, KDM4B, CYP2D6,
TRIO, GRIN1, SLC46A1, GAD1, LSM7, RNF8, AOC2, GARNL3, PPP1R21, NUMBL, PRR14L, TSHZ1, REPS1, ARL9, TMEM80, PEX6, CD47, SPRN, SCHIP1, GCA, TPPP, CACNB2, CACNA2D2, GLS2, PDE2A,
GNAZ, TMEM121, SCG2, LNP1, KLHL2, PTPRN, LOC100129550, H1-10, EPOR, AKIRIN2, REXO1, SAFB, ETV1, TUBG2, MARCKSL1, CPM, NDUFS6, FARP2, TSPAN13, MDN1, USP2, ABHD16A, MIR3940, MTCL3, SYNJ1,
TTC39A, RTL8A, TMEM169, CPLANE1, ANKRD65, RHBDD3, FBRSL1, UNC13A, APBA3, DIPK2A, MAP3K10, SCAI, IQCJ-SCHIP1, SEC11C, ZNF121, TM2D3, RBM10, RCAN3, CACNA1A, NOP56, DMTF1, TCP11L2, RAB26, RUNDC3A, TERT,
CEP63, EYA3, ROBO1, BOC, KIDINS220, CHTF18, INSRR, GRIN3A, ARL6, EEF2, LOC100507656, SPHK2, CLCN5, RPS6KL1, ZNF317, DUS3L, HOOK2, BSG, GSTA4, BICRA, ZNF414, MRPL4, B4GALNT3, LOC145837, SLC68A1,
PUS7, PTBP1, ARID1A, DOHH, DHX36, GRK3, RSPH4A, B4GALNT4, MT-TS2, KIF28P, FNDC5, FAIM, LOC100506985, GSTZ1, DKC1, RAB3B, ABCA17P, KLC2, PIAS2, SYP, PTOV1, GK5, PNMA2, OVOL3, GRK4,
RIMOC1, CHAF1A, FUS, TMOD2, AUTS2, XAB2, C1QTNF3-AMACR, TRPC1, B3GNT5, APBB1, RAB11B, ALDH5A1, SLC8A2, ENTPD3, TRIM62, PCCB, MTG1, KMT2D, ZNF142, MIA3, PRKACA, MAP1LC3A, VWA5B2, TTC23L, LSG1,
SH2D2A, MIR3911, ADAM1A, MT-TL2, ATP8A1, SPTB, CAND1, MACF1, RNPS1, CASP2, AMACR, CLPP, MTA1, SDHAP3, NINL, NONO, ARVCF, CPT1C, ZFR, ZBTB35, RIMKLA, CAMSAP1, ECHDC2, USP13, SPTBN2,
PAXBP1, HDGFL2, ANO8, CCDC39, FXR2, MVB12B, SMAD9, PXYLP1, TOP3A, R3HDM4, SLC26A4, ST7, PRDM2, ZNF10, BSN, KCNH4, KDM1A, PALS2, MEI1, MAP7D2, DNM1, FZR1, STRN4, BCS1L, KCNH3,
TMEM132A, GPR155, TMEM88, FRS3, INPP4A, SEC61A1, QTRT1, ODAD3, ZNF622, BRSK1, ZKSCAN1, HUWE1, LIPE, AGO3, CKB, MICAL1, FIG4, LOC283335, LINC02210, UQCR11, PRPF8, TTYH2, PAFAH1B1, WNT4, RC3H2,
CNIH2, TBC1D30, CCDC78, PKIB, CHRM4, CHKB-CPT1B, RAD1, MYO1D, ZNF562, TMEM260, CIDEB, STON2, GKAP1, ATP6V0A1, FYN, ENC1, ARL4D, RTCA-AS1, VAV2, NUP62, RCC2, DNAJC12, POLRMT, DHX40, ABCG5,
NAALADL1, TLCD3A, TMEM181, PRKCI, FBXO9, FOXJ3, LPCAT1, COMMD2, HCFC1, NDUFA11, ZNF664, PPIEL, EXOC3L1, C2CD5, SEC22A, TUBA8, CTNNBL1, SMPD3, KIF17, LOC284837, NCR3LG1, CHD8, XPO7, COLEC11, FXR1,
DUSP8, PPM1N, SLC39A3, RAD23A, DGKE, SSBP4, ATL1, MARCKS, MAZ, EVL, DDN, DPF1, DOCK3, ECT2L, EMC10, TMEM97, SLC12A5, CHERP, DVL3, DHX9, ZNF833P, SYN1, DDX49, ZCWPW1, MDC1,
TUBA1B, INTS7, TERF1, CELF5, CCDC57, P2RY11, DYRK1B, CHCHD6, TBCC, SBK1, EVI5L, MLST8, SEMA6C, ZNF195, RASIP1, ITGA7, TEX9, TEAD1, ANKH, TUBB2B, ATG4B, CCNF, JAM3, LHX4-AS1, HSF2,
CPD, DNAH14, C21orf91, CERS6, MESP1, GPR137C, COL9A2, EFNB3, SAXO6, MAU2, TMEM164, GPC2, CNOT9, GRAMD1A, ABCA7, DIRAS1, CPE, SENP3-EIF4A1, PPIL2, FAM184A, RICTOR, DPY19L2P2, APLP1, SERAC1, MRPS30,
CEP97, ST6GALNAC4, ACYP1, BDP1, ARFGEF3, PLEKHM3, USP20, ZNF483, VEZF1, ALPK3, CFAP43, FZD3, USF3, NDUFAF4, NDUFA7, SDHA, FRMD3, SELENOO, DNMT3A, CYP2D7, ZNF333, SUPT16H, KPTN, CYTH2, KLC1,
LMTK1, NUDT16, PASK, TIAM1, PAIP1, LINC02693, TNKS, AHDC1, PABIR2, FOXP4, ZNF397, ZNF74, CNTROB, FAM219A, IGSF9, USP31, TXNL4A, TOR2A, SINHCAF, KIF18B, MTHFD1, TUBGCP6, KCNAB3, SARS2, PTMS,
NAPB, FNBP1L, PGM3, CCP110, REEP1, HNRNPUL1, PLCL2, MCM2, AGAP3, SAFB2, MPHOSPH9, RPAIN, VWCE, LOC100130157, FAM89B, FBXW2, CENPV, TBPL1, SERGEF, SOCS4, ARMCX5-GPRASP2, TRIM46, STMN1, DCAF15, UBN2,
MIAT, KEAP1, GPHN, UNK, PSD, JPH4, NR2C1, EPHA4, EXOC3, ZNF532, DNHD1, RASGRP1, MYC, ERO1B, GTF3C4, GAB3, TMEM121B, TMEM150C, PLS1, DKFZP586I1420, DYDC2, BRD1, CERK, CCDC86, TCP10L,
GUSBP4, AFDN, CDK3, HYCC1, ARHGAP33, MAGI2, NACAD, HOOK1, NEB, CILK1, DUS1L, MTERF4, DNM1L, FBXO41, LOC100132731, AKR1A1, VESTAR, BSDC1, PIAS4, ALG13, DMXL2, TRMT1, ACTL6A, WDR18, OPRL1,
GDF11, LOC90834, GAREM2, HDHD2, CEP41, SRRT, EIF3G, QSER1, SNURF, RNF168, SNN, ZNF791, RPRD1A, DISP2, SFPQ, DDX11, ACVR1C, EIF4A1, MTMR9LP, PCGF3, SNRPN, GTF3C1, WRN, ELOF1, CAMSAP3,
RRAGD, LOC100505951, PRPF19, FTCD, SLC9A3-OT1, MIR9-3HG, ATXN7L2, TMEM205, UBE2S, NCOA5, DLGAP3, AHI1, RGL1, CBS, PRMT6, YJU2B, GSE1, GUSBP11, MLXIPL, CYP27A1, RNF32-DT, FYTTD1, AACS, TRAPPC14, KAT2A,
PHOSPHO2, CLPTM1L, GEMIN2, CCDC127, SESTD1, YWHAE, CPSF6, MAP1S, PRKAR1B, STX3, ESR2, NRXN2, LSM14B, VPS16, RTL8B, MRPL3, TOMM70, TFAP4, GOLGA2P5, TCF3, TIMCC, CGREF1, ZDHHC13, CFAP61, ST7-OT3,
SLC7A2, PLCH2, LRRC74BNL, GTF2A1, CREBBP, PFKM, DDX24, SIRAL2, NCOR2, HAUS5, OPA1, NXN, CELSR3, DYNLT1, SAMD4B, SRSF11, MIR4749, UBALD1, GOLPH3, AGL, LMNB2, ZNF292, GNAS, LIG3, KIF5A,
CDIP1, MNT, GUF1, PAXBP1-AS1, RDM1, FANCF, ZNF714, GUSB, TEKTIP1, DRC3, RAB3D, CORIN, MRI1, PPFIA4, CDKAL1, TIA1, BCL6B, GSK3A, RBBP8, MOAP1, MYBBP1A, XPO6, EXOSC2, INCA1, SPINDOC,
TRPV1, MICOS13, PCNX2, FAM186B, FGD6, HNRNPA3, AGPAT4, SUSD6, SMAP1, PLEKHB1, ADGRV1, FAAP100, ARF2P, EMC9, NACC1, SLC25A25, EPB41, SPEN, LARGE2, YWHAG, SRRM2, MAPRE2, STK25, FAM117B, GARIN1A,
CDON, DDX55, ELOA, TRAF4, RFX3, DUSP10, ZNRF2, ZNF708, ZMAT5, KCNH2, GTF2I, LOC729088, CABIN1, IRF2BP2, USP11, ENO2, TRIR, IRAK1BP1, WASF1, LNPK, ATP6V1A, AKAP5, RPL36, SGSM2, THTPA,
CSDE1, SMC1B, TDG, MYLK3, JARID2, GTF2F1, YJU2, CLUH, FBXW9, NDOR1, ZNF407, PDE4C, CEP131, CCDC142, ZBTB11, SHISAL2B, ACAD11, NKAIN1, ONECUT2, SBF1, GDPD1, MPL, ZC3H10, MFNG, CLSTN3,
PATZ1, ZBTB10, MTCH1, PICK1, EIF2B3, LOC732360, DNALI1, TRMU, ARFGAP3, SMPDL3B, XKR9, ETNK1, DTX3, URB2, TSC2, EXOC5, GEMIN8P4, PARP1, CCDC124, NSUN2, ADCY10P1, MGRN1, KHDRBS1, GUSBP15, RABEPK,
USP22, RTL6, DNM2, PEMT, NABP2, PDZD4, LOC100507462, PLA2G6, CDH24, AHSA1, HPX, NCLN, TRIM44, CNBP, SHANK3, GPRASP1, PLD6, POLR3D, SSH2, MEIS1, TMEM184A, PLXND1, TSPYL4, CDKN1C, COX17,
AIRIM, C5orf22, ZNF785, MAPKAPK2, NYAP1, ASCC2, SPTBN5, KLF7, LRRC61, CDK5RAP3, KCTD12, PHOSPHO2-KLHL23, SGPP2, FLVCR1, SPOCK2, ZNF713, PROX2, ACAP2, SYMPK, KSR1, CDK5RAP2, SCUBE3, DPH1, RIMS3, GPRASP2,
SIN3B, GRID2IP, DHX34, MRPS34, SEPT5-GP1BB, LONP1, KIF21A, AGAP1, LOC100506730, TTC16, BRICD5, PACC1, HNRNPU, AMH, EIF4G1, SLC25A36, SHPRH, BCOR, CSTPP1, RABGAP1L, SNX29, MEX3B, SOS1, NOXO1, GARIN5A,
LINC01816, OCRL, KLHL23, CYB5R1, NAA40, SEPTIN5, FBXO21, PHF6, SLC25A41, UCP2, RNF138, MAGEF1, ID2-AS1, LRRC58, USP1, CCDC183-AS1, CCR10, DDX5, RAB3IP, BLTP3A, METTL22, WDR83, PSMD3, PROCA1, THBS3,
ENTR1, PRKAA1, CALM1, ATP9A, ZBTB40, MTR, KMT2C, UBE2O, MYL6B, NT5DC3, PKD1, CARD9, STK32C, BCL7A, ERICH6

Low expression (322):
ATP6V1G1 ZNF487 CDC23 MAT2B NOTCH2NLA RUFY1 VPS26A ZBTB42 NDUFC1 CIAO2A ERGIC1 ADA C16orf46 DHX32 MRPL35 TSLIG2 TRIM7 WBP1L NINJ1 ATG10 RALB ZNF217 DPY19L1 MAP3K8 NSMCE2
MAP2K5 CRYL1 CLPX SGMS2 BHLHE40 DNAJB14 TUT7 PURA HERC6 LOC728975 LASP1 DENND10 PIGB CLK3 ITPKA CDC26 TMCO4 EFNA4 MIR3655 PTCD2 MORF4L1 RALGPS2 OPHN1 MED7 GCOM1
LOC100288798 UIMC1 CNEP1R1 ECD AKAP7 DND1 HDAC3 CHP1 ZFP36L1 SLC38A9 TNFRSF10B VDAC1 POLR2M RIPK2 PMEL SEC11A ETF1 ACOT9 FBXO22-AS1 FBXO22 TENT2 UBLCP1 SPTLC1 MGAT1 MAPK9 C1orf220
SAR1A UTP3 TRIM34 TEX264 RAD51B YIPF5 ABRAXAS2 ORAI1 PFDN1 TAF7 ERBIN NXT2 SPSB1 SLC31A2 CNOT11 RNF139 C2orf76 RMDN3 PLIN3 IK EMC7 KIAA0825 CTBS SLC31A1 BDH2
CREG1 INSIG2 KIF16B C1orf174 TRIM6-TRIM34 SMAD3 DNAJC3 NFAT5 ORAI3 ARFIP1 NUDT13 CPTP DHFR IFT88 ACSBG1 NOTCH1 TRIM5 CCDC192 TPT1 USP46-DT OTUD4 CREBRF PDIA3P1 ITFG1 PI4K2A
CETN3 ADK HLA-E OTUD1 REST WHAMM CCDC102A PLEKHF1 RER1 GPR157 UNC50 LOC100507546 WDR41 TRIM78P COMMD10 TCTN3 YBX3 FGFRL1 AP3B1 ZDHHC7 TMEM14C SPCS1 MIR4657 NDUFA2 MIR4709
AHNAK ACTR3 SREK1IP1 COQ2 SUCLG2 CTDSP1 WDR55 SLC26A1 TTC1 ZDHHC3 WAPL CAMLG FOXC1 SKP1 FANK1 OXSR1 KLF2 METTL14 NBPF10 TMEM184C ZFAND6 FOSB GAS6 RASA3 NBPF14
USP8 PACSIN3 PGBD4 SIN3A NAT1 SAR1B COA5 ALPK1 NCOA4 UROS RBM22 NIPA2 APOBEC3C ZNF319 MIR4701 NPC2 STRN TNIP1 PPIC SPG21 TCAIM TLCD4-RWDD3 NQO2 CASP7 ZCCHC9
DTWD2 SNAPC5 VPS35 PCBD2 PGBD3 FGD5-AS1 SHOC2 FNIP1 LACTB DELE1 SIAH1 SNX2 IDUA CHCHD4 RARS1 PDZK1 PDCD6IP ANAPC10 LAP3 ESAM NEAT1 SLU7 ZFYVE19 N4BP1 TLE4
DPP8 UBE2B LOC642441 CARD19 ADAM10 EHD4 KAT2B HEXIM1 GADD45B TST COMMD4 USP50 SERTAD2 LOC100652758 OSTC SLC71A2 RNF14 FKBP15 HIVEP2 SP140 ARL8B PEX11B TRAM1 CYTOR TBCA
CCDC32 MALT1 RILPL2 NIP7 TMOD3 PLA2G15 CCNDBP1 SAT1 IMPA2 YBX3P1 RAB5A PGGT1B NR3C2 SNAP23 CCNG1 THOC7 LATS2 LASP1NB NDUFAF1 EXOC1 GJD3 FAM86C2P MTM1 SIAE OGFOD1
DDX41 P4HA1 PRDX6 PLPP1 LCTL CDK7 NMNAT1 IFIT3 PTPN9 CENPN BNIP2 DGKQ DAGLB MICB GLUD2 QSOX1 PAOX RTF1 MITD1 SEC24A STK4-DT CFAP69 GAS6-AS1 OSBPL3 CMC2
ADGRE5 GABPB2 POC1A DDX19A H2AZ1 TMEM87B ERP44 DARS1 PITPNM1 ALG10B HIGD2A GCSH TMEM232 LOC100506499 FAH PP2D1 PHAX TMEM245 PXN-AS1 FBXL5 RNASEH2B
